Organism: Caenorhabditis elegans
Source: WormEnrichr library GO Biological Process AutoRIF
Set type: genes linked to the term through PubMed papers that mention both

Genes (16):
- mev-1 (Succinate dehydrogenase cytochrome b560 subunit, mitochondrial)
- mdh-1 (Malate dehydrogenase, cytoplasmic)
- cbp-2 (histone acetyltransferase)
- slo-1 (BK channel;Calcium-activated potassium channel slo-1)
- fum-1 (putative fumarate hydratase, mitochondrial)
- CYTB (cytochrome b)
- daf-2 (Insulin-like receptor subunit beta;Protein kinase domain-containing protein;receptor protein-tyrosine kinase)
- sir-2.1 (NAD-dependent protein deacetylase sir-2.1)
- sdha-2 (Succinate dehydrogenase)
- F48E8.3 (fumarate reductase (NADH))
- icl-1 (Malate synthase)
- isp-1 (Cytochrome b-c1 complex subunit Rieske, mitochondrial)
- unc-22 (Twitchin;non-specific serine/threonine protein kinase)
- glp-4 (Valine--tRNA ligase)
- misc-1 (Mitochondrial 2-oxoglutarate/malate carrier protein)
- daf-16 (Forkhead box protein O)

Set: citrate transport (GO:0015746)
